Organism: Homo sapiens
Source: ChEA3 tissue library, breast
Content: genes co-expressed with the factor in samples of this tissue

Co-expressed genes (300):
KCNG4 VSIG1 ZNF665 ZNF716 TCF23 CTD-2521M24.4 RP11-124D2.7 MTFMT LASP1NB DAND5 IDO2 TMEM266 SLC19A4P RP11-2I17.1 RP11-266I3.1 BNIP3P28 UQCRHL LRTOMT SPACA9 HRH4 AC111200.2 ATP1A4 LRRC57 FRMPD1 OLAH
HAP1 GPR82 BCL2L14 RP11-1348G14.1 OR7D2 ZNF554 AGBL4 ASB18 KIF6 GTF2IP7 NDST3 CCNB3P1 MYL10 LRRC19 MPLKIP HYKK RP1-296G17.3 BCL2L15 AC025335.1 ZNF396 MORN3 GEMIN6 NMNAT1 CA5A CCL16
UNGP1 AC110926.4 ZNF383 ST8SIA5 NUBPL CFAP68 EFCAB11 SLC26A8 AICDA RP11-339B9.1 GMEB1 ZNF556 IGHVII-20-3 AP006285.1 AP006285.2 ZNF321P RP11-111M22.2 ZNF766 PRXL2C FAM9B CCR4 ANKRD45 IZUMO1 ZG16 C17orf75
CRPPA ZNF583 C2orf81 CHST6 APOC1P1 NPFFR1 CFAP92 SLC14A2 MS4A10 RPS6P20 KCTD19 TMEM236 DACT3 ZNF726 LILRA5 RP5-859M6.1 FAM153B AP4S1 CNR2 RP1-34L19.1 SLC24A4 DRAXIN PRND SLC52A1 CNBD2
MANSC1 GPAA1P2 RP11-307A17.2 NOS2P3 TERB1 ZNF674 MTCO1P25 RP11-820K3.3 ODAPH CA14 RPS6KA5 CEACAM22P SLC25A34 STMND1 CHST12 XKR4 NANOG HAMP SEC14L6 AS3MT OLA1P3 CYB5R5 ZNF490 ZNF684 PSPN
SAG MGC2752 LYRM4 PRKN CCDC38 ACBD7 AC016712.1 AC129778.2 DOCK8-AS1 NKAP USHBP1 ZNF843 RP11-58E21.1 SPMIP8 OPRD1 RP13-198D9.4 AL354828.2 RPL21P135 DUSP28 HIF3A PNLIPRP1 ZNF826P RP11-617J18.1 RSPH10B2 CHRNB4
ZNF850 MTND1P10 CFAP418 PCDHB1 ZNF283 ESYT3 DHODH ZNF713 ZDHHC24 CATSPERG DNAH9 TMEM116 ZNF567 MC2R RP11-231P20.2 OLA1P2 CCDC127 LRRTM4 CCDC27 DNAI4 RAD51D LRRC2 ZNF99 RSPH3 TLCD3B
RP11-169L17.3 PIGP RP1-217P22.2 MRLN ZBTB8B RP11-209M4.1 ABHD1 ZNF844 OTUD6A EXD1 C2orf92 CTD-3088G3.8 AC010886.2 SWSAP1 IL10 PLCXD1 KCNA7 HMGB1P8 RASGRP3 RP11-15G8.1 KSR2 GTF2IRD2 ZBTB8A ZNF793 HYAL4
NLRP12 MAS1 C5AR2 RHBDL2 C16orf95 PCDH11Y FAAP24 APOBEC3D DAPK2 LRRC36 MCF2L2 TCERG1L CASP16P MTO1 ZNF345 CREG2 ATCAY MRPS17P1 CFAP97D1 MDS2 ELMOD1 HINFP HSPE1P10 RP11-44D5.1 DNAL1
ZNF829 OR1AB1P SKA1 ZNF90P3 CCDC163 LRRC37A9P AKR7L ZFR2 ZBTB25 RPH3A AC156455.2 PRDM7 AC013474.4 SLC36A2 FBXO48 PCDHGA6 CHRNA7 RPLP0P2 GALR1 RP11-444E17.6 SLC27A5 UBE2Q2P2 ZIK1P1 ZNF483 FRRS1L
FLT3LG SPACA6 PATE4 RP11-365F18.3 ST18 IHO1 RP11-455G16.1 ZNF549 RAD9B DPY19L2P2 CRX ZNF347 ZNF430 ART4 SH2D3A LPO NME6 MTND4P30 SMIM31 CLNK TIPE3 LRMDA NICN1 SV2B SCN3B
SLC35E3 RP11-586D19.1 LAMB4 MIOX PKD1L2 METTL2B MAST1 SLC7A14 RNF125 CDH8 ZNF774 ABRAXAS1 RP11-34P1.1 RFTN2 NOS1 CTB-134H23.3 LRP2BP TYRO3 SPEF2 TSLIG3C SNX29P2 MAP3K15 FAM221A KRTAP9-6 VRK3

Transcription factor: ZIM3 (zinc finger imprinted 3)
